# miR-154-3p/487-3p (seed AUCAUAC)

Organism: Homo sapiens
Source: TargetScanHuman 8.0
Method: default predictions from seed matches in 3' UTRs; a lower score predicts stronger repression

Members: hsa-miR-154-3p AAUCAUACACGGUUGACCUAUU; hsa-miR-487a-3p AAUCAUACAGGGACAUCCAGUU

Cumulative weighted context++ score -0.4 or lower (11):
AP1AR, ATP11C, CHKA, CNR1, EVI5, PDHX, RGS14, SINHCAF, USP27X, VTI1B, YPEL4

Score from -0.4 to -0.2 (53):
- ABCG2 (ATP binding cassette subfamily G member 2 (JR blood group))
- ABTB2 (ankyrin repeat and BTB domain containing 2)
- AFDN (afadin, adherens junction formation factor)
- ALG14 (ALG14 UDP-N-acetylglucosaminyltransferase subunit)
- ANKS1B (ankyrin repeat and sterile alpha motif domain containing 1B)
- ARID2 (AT-rich interaction domain 2)
- BMI1 (BMI1 proto-oncogene, polycomb ring finger)
- CALU (calumenin)
- CAMSAP1 (calmodulin regulated spectrin associated protein 1)
- CHSY1 (chondroitin sulfate synthase 1)
- CNKSR3 (CNKSR family member 3)
- COL13A1 (collagen type XIII alpha 1 chain)
- COMMD3-BMI1 (COMMD3-BMI1 readthrough)
- CPE (carboxypeptidase E)
- CREBRF (CREB3 regulatory factor)
- CTTN (cortactin)
- DNAJA1 (DnaJ heat shock protein family (Hsp40) member A1)
- DOCK4 (dedicator of cytokinesis 4)
- DYRK1A (dual specificity tyrosine phosphorylation regulated kinase 1A)
- ELAVL2 (ELAV like RNA binding protein 2)
- ENY2 (ENY2 transcription and export complex 2 subunit)
- GNAI3 (G protein subunit alpha i3)
- GPM6A (glycoprotein M6A)
- LHX9 (LIM homeobox 9)
- MTMR10 (myotubularin related protein 10)
- NPEPPS (aminopeptidase puromycin sensitive)
- NSMCE4A (NSE4A component of SMC5/6 complex)
- ORMDL1 (ORMDL sphingolipid biosynthesis regulator 1)
- PDZD2 (PDZ domain containing 2)
- PPM1A (protein phosphatase, Mg2+/Mn2+ dependent 1A)
- PRPF40A (pre-mRNA processing factor 40A)
- RAB4A (RAB4A, member RAS oncogene family)
- RBM7 (RNA binding motif protein 7)
- RHOA (ras homolog family member A)
- RNF220 (ring finger protein 220)
- RNF38 (ring finger protein 38)
- SEMA3C (semaphorin 3C)
- SIRT1 (sirtuin 1)
- SMAD7 (SMAD family member 7)
- SNX6 (sorting nexin 6)
- SOX9 (SRY-box transcription factor 9)
- SP3 (Sp3 transcription factor)
- ST6GAL2 (ST6 beta-galactoside alpha-2,6-sialyltransferase 2)
- STIM2 (stromal interaction molecule 2)
- STYX (serine/threonine/tyrosine interacting protein)
- TENT2 (terminal nucleotidyltransferase 2)
- TMEM184B (transmembrane protein 184B)
- TOP1 (DNA topoisomerase I)
- VAPB (VAMP associated protein B and C)
- WLS (Wnt ligand secretion mediator)
- ZER1 (zyg-11 related cell cycle regulator)
- ZNF281 (zinc finger protein 281)
- ZYG11A (zyg-11 family member A, cell cycle regulator)

Score weaker than -0.2, or not scored (110):
ABTB3, AMD1, AP3D1, APC, ARHGAP20, ARHGAP26, ASAP2, ASIC1, ATXN3, AZIN1, C6orf120, CCNT2, CDH6, CNTNAP5, CRNKL1, CSMD3, CTDSPL2, CUL4B, DNMT3A, DYRK2, EIF2B2, FAM13A, FMR1, FOSL2, FOXK1,
FOXN3, FSTL4, FYTTD1, GAREM1, GATAD2B, GCLM, GPC6, GPR155, GPR26, GRIN2A, HCN1, HECW2, HSD17B12, HUNK, ILRUN, ITGA8, JAKMIP3, KCMF1, KDM6A, KLF12, LNPEP, LRP4, MAGI2, MAP2K6, MARCHF3,
MBD5, MEGF9, MEIS1, MEX3A, MLLT3, MTMR3, NLK, PANK3, PAQR3, PCGF3, PDE10A, PDE4D, PIAS1, PPARGC1A, PUM2, PURA, RANBP2, RASGRP1, RBMS1, RC3H1, REPS2, RNF44, ROCK1, RP6-24A23.6, RPP14,
RPRD1A, RUNX1T1, RWDD2B, SEC23IP, SELENOI, SEPTIN7, SERBP1, SHISA9, SLC25A16, SLC5A3, SPRED2, SREK1, STK35, SUPT3H, TASOR2, TBX18, TEAD1, TFDP2, TMEM178B, TMEM248, TMF1, TNPO1, TRIB2, TXLNG, UBE2Q1,
UBQLN2, WIPF2, YTHDC1, ZBTB7C, ZCCHC2, ZEB2, ZFP36L2, ZMYM4, ZNF638, ZNF831
